microRNA set: ventricular system development (GO:0021591)
Species: Mus musculus
Database: miEAA, GO Annotations indirect mature

microRNAs (82):
mmu-miR-466a-3p, mmu-miR-363-5p, mmu-miR-3078-5p, mmu-miR-335-3p, mmu-miR-136-5p, mmu-miR-297b-3p, mmu-miR-717, mmu-miR-124-3p, mmu-miR-511-3p, mmu-miR-30c-5p, mmu-miR-669m-3p, mmu-miR-875-3p, mmu-miR-760-5p, mmu-miR-301b-3p, mmu-miR-582-5p, mmu-miR-590-3p, mmu-miR-15a-5p, mmu-miR-1264-3p, mmu-miR-466d-3p, mmu-miR-3103-3p, mmu-miR-362-3p, mmu-miR-466l-3p, mmu-miR-30d-5p, mmu-miR-467g, mmu-miR-362-5p,
mmu-miR-1306-5p, mmu-miR-342-3p, mmu-miR-17-5p, mmu-miR-188-3p, mmu-miR-471-3p, mmu-miR-139-5p, mmu-miR-384-5p, mmu-miR-344e-3p, mmu-miR-466i-3p, mmu-miR-3097-3p, mmu-miR-3474, mmu-miR-132-3p, mmu-miR-344d-3p, mmu-miR-425-5p, mmu-miR-329-3p, mmu-miR-22-3p, mmu-miR-5110, mmu-miR-5135, mmu-miR-223-3p, mmu-miR-7b-5p, mmu-miR-544-5p, mmu-miR-669f-3p, mmu-miR-34b-5p, mmu-miR-340-5p, mmu-miR-410-3p,
mmu-miR-145a-5p, mmu-miR-30a-5p, mmu-miR-30b-5p, mmu-miR-703, mmu-miR-30e-5p, mmu-miR-5107-5p, mmu-miR-509-5p, mmu-miR-488-3p, mmu-miR-1195, mmu-miR-5123, mmu-miR-665-3p, mmu-miR-1894-3p, mmu-miR-324-3p, mmu-miR-149-5p, mmu-miR-9-5p, mmu-miR-709, mmu-miR-3057-3p, mmu-miR-501-5p, mmu-miR-186-5p, mmu-miR-452-3p, mmu-miR-26a-5p, mmu-miR-466n-3p, mmu-miR-377-3p, mmu-miR-3473d, mmu-miR-466e-3p,
mmu-miR-706, mmu-miR-3089-5p, mmu-miR-3092-3p, mmu-miR-1199-5p, mmu-miR-181a-5p, mmu-miR-674-5p, mmu-miR-125a-3p
